autosomal recessive intellectual developmental disorder 5
Drosophila melanogaster, Alliance of Genome Resources disease annotations

An autosomal recessive intellectual developmental disorder that has material basis in homozygous mutation in the NSUN2 gene on chromosome 5p15.

Identifier: DOID:0081181
Synonyms: INTELLECTUAL DISABILITY, AUTOSOMAL RECESSIVE 5; Mental Retardation, Autosomal Recessive 5; MRT5; NSUN2-RELATED CONDITION
Parent terms: is a autosomal recessive intellectual developmental disorder
Evidence codes: IEA electronic annotation

Associated genes (1):
- Nsun2 (NOP2-Sun domain family, member 2): implicated, CEC (Nsun2<ex1>) PMID:22541559; CEA (Nsun2<4-3>) PMID:39673800; CEA (Nsun2<5-2>) PMID:39673800; 1 more | implicated via orthology, IEA based on NSUN2 (Hsa)
